Curated Gene Ontology annotations of one organism
Evidence codes: IDA direct assay; ISS sequence or structural similarity

negative regulation of blood pressure (biological process, GO:0045776)
- P83659 (Cyphokinin): involved in, ISS

positive regulation of smooth muscle contraction (biological process, GO:0045987)
- P83659: involved in, ISS

extracellular region (cellular component, GO:0005576)
- P83661 (Peptide Cd-125): located in, IDA PMID:11306139
- P83659: located in, IDA PMID:11306139
- P83660 (Bradykinin-related peptide Cd-146): located in, IDA PMID:11306139

Organism: Cyphononyx dorsalis
